positive regulation of excitatory synapse assembly
Homo sapiens, Gene Ontology annotations

Any process that activates or increases the frequency, rate or extent of excitatory synapse assembly.

Identifier: GO:1904891
Synonyms: positive regulation of excitatory synapse formation; up regulation of excitatory synapse assembly; up regulation of excitatory synapse formation; up-regulation of excitatory synapse assembly; up-regulation of excitatory synapse formation; upregulation of excitatory synapse assembly
Parent terms: is a positive regulation of synapse assembly; is a regulation of excitatory synapse assembly
Regulates: positively regulates excitatory synapse assembly
Aspect: biological process
Evidence codes: IBA biological aspect of ancestor; IDA direct assay; IEA electronic annotation; ISS sequence or structural similarity

Genes annotated directly (6):
- CDKL5 (cyclin dependent kinase like 5): involved in, ISS
- DLG4 (discs large MAGUK scaffold protein 4): involved in, ISS; IEA
- LRRC4C (leucine rich repeat containing 4C): involved in, ISS; IEA
- SEMA4A (semaphorin 4A): involved in, ISS; IEA
- VSTM5 (V-set and transmembrane domain containing 5): involved in, ISS; IBA; IEA
- WNT7A (Wnt family member 7A): involved in, IDA (occurs in hippocampal neuron) PMID:21670302
